Organism: Drosophila melanogaster
Source: FlyEnrichr library GO Biological Process GeneRIF
Set type: genes linked to the term through PubMed papers that mention both

Genes (19):
- rno (rhinoceros)
- ss (spineless)
- E2f1 (E2F transcription factor 1)
- Egfr (Epidermal growth factor receptor)
- hpo (hippo)
- N (Notch)
- yki (yorkie)
- danr (distal antenna-related)
- dan (distal antenna)
- ato (atonal)
- gro (groucho)
- fra (frazzled)
- net (net)
- oc (ocelliless)
- rho (rhomboid)
- wg (wingless)
- Rbf (Retinoblastoma-family protein)
- BEAF-32 (Boundary element-associated factor of 32kD)
- sca (scabrous)

Set: R8 cell differentiation (GO:0045465)
